Organism: Macaca mulatta
Source: Gene Ontology annotations
Aspect: cellular component
Evidence codes: IBA biological aspect of ancestor; IEA electronic annotation

Genes annotated directly (2):
- CDC42BPA (CDC42 binding protein kinase alpha): located in, IEA | is active in, IBA
- CDC42BPB (CDC42 binding protein kinase beta): located in, IEA | is active in, IBA

Genes annotated directly: located in, IEA (6):
- MYO18A (myosin XVIIIA)
- MYH10 (myosin heavy chain 10)
- KAT2B (lysine acetyltransferase 2B)
- MYH14 (myosin heavy chain 14)
- HDAC4 (histone deacetylase 4)
- MYH9 (myosin heavy chain 9)

Further genes annotated to more specific terms (61):
- A0A5F8A7I1
- ABLIM1 (actin binding LIM protein 1)
- ABLIM3 (actin binding LIM protein family member 3)
- ACTA1 (actin alpha 1, skeletal muscle)
- ACTN1 (actinin alpha 1)
- AFAP1 (actin filament associated protein 1)
- ASB2 (ankyrin repeat and SOCS box containing 2)
- BLOC1S6 (biogenesis of lysosomal organelles complex 1 subunit 6)
- CERS5 (ceramide synthase 5)
- CNN2 (calponin 2)
- CORO1B (coronin 1B)
- DAAM1 (dishevelled associated activator of morphogenesis 1)
- DCTN4 (dynactin subunit 4)
- DIXDC1 (DIX domain containing 1)
- DST (dystonin)
- EVL (Enah/Vasp-like)
- FAM107A (family with sequence similarity 107 member A)
- FBLIM1 (filamin binding LIM protein 1)
- FERMT2 (FERM domain containing kindlin 2)
- FHL3 (four and a half LIM domains 3)
- FHOD1 (formin homology 2 domain containing 1)
- FSCN1 (fascin actin-bundling protein 1)
- GAS2L1 (growth arrest specific 2 like 1)
- GAS2L2 (growth arrest specific 2 like 2)
- LCP1 (lymphocyte cytosolic protein 1)
- LDB3 (LIM domain binding 3)
- LIMCH1 (LIM and calponin homology domains 1)
- LPP (LIM domain containing preferred translocation partner in lipoma)
- LUZP1 (leucine zipper protein 1)
- MST1R (macrophage stimulating 1 receptor)
- MYH6 (myosin heavy chain 6)
- MYL12B (myosin light chain 12B)
- MYL9 (myosin light chain 9)
- MYLK (myosin light chain kinase)
- NEBL (nebulette)
- PALLD (palladin, cytoskeletal associated protein)
- PDLIM1 (PDZ and LIM domain 1)
- PDLIM2 (PDZ and LIM domain 2)
- PDLIM3 (PDZ and LIM domain 3)
- PDLIM4 (PDZ and LIM domain 4)
- PDLIM5 (PDZ and LIM domain 5)
- PDLIM7 (PDZ and LIM domain 7)
- PGM5 (phosphoglucomutase 5)
- PPP1R12A (protein phosphatase 1 regulatory subunit 12A)
- PPP1R12B (protein phosphatase 1 regulatory subunit 12B)
- PPP1R12C (protein phosphatase 1 regulatory subunit 12C)
- PXN (paxillin)
- SEPTIN11 (septin 11)
- SEPTIN7 (septin 7)
- SEPTIN9 (septin 9)
- SH2B2 (SH2B adaptor protein 2)
- SHROOM4 (shroom family member 4)
- SIPA1L3 (signal induced proliferation associated 1 like 3)
- SYNPO2 (synaptopodin 2)
- TEK (TEK receptor tyrosine kinase)
- TLNRD1 (talin rod domain containing 1)
- TPM3 (tropomyosin 3)
- TRIP6 (thyroid hormone receptor interactor 6)
- VANGL2 (VANGL planar cell polarity protein 2)
- XIRP2 (xin actin binding repeat containing 2)
- ZYX (zyxin)

GO term: actomyosin
Any complex of actin, myosin, and accessory proteins.
Identifier: GO:0042641
Synonyms: actomyosin complex; actomyosin structure
Parent terms: is a cellular anatomical structure; part of actin cytoskeleton
Child terms with annotated genes: stress fiber (64)
